hereditary spastic paraplegia 54
Xenopus tropicalis, Alliance of Genome Resources disease annotations

A hereditary spastic paraplegia that has material basis in mutation in the DDHD2 gene on chromosome 8p11.

Identifier: DOID:0110806
Synonyms: autosomal recessive spastic paraplegia 54; autosomal recessive spastic paraplegia type 54; DDHD2-RELATED DISORDERS; SPG54
Parent terms: is a autosomal recessive disease; is a hereditary spastic paraplegia
Evidence codes: IEA electronic annotation

Associated genes (3):
- ddhd1 (DDHD domain containing 1): implicated via orthology, IEA based on DDL1 (Sce)
- ddhd2 (DDHD domain containing 2): implicated via orthology, IEA based on DDHD2 (Hsa), DDL1 (Sce), Ddhd2 (Mmu)
- sec23ip (SEC23 interacting protein): implicated via orthology, IEA based on DDL1 (Sce)
